# Endopiriform nucleus, dorsal part

Organism: Mus musculus
Source: Enrichr library Allen Brain Atlas
Set type: genes expressed above or below the brain average in a brain structure
Resource: http://www.brain-map.org/

Up-regulated or higher (301):
Aacs, Ablim2, Aco1, Actl6b, Actn1, Actr2, Acvr1c, Acvrl1, Acy1, Adam10, Adcy5, Adcy6, Adora2a, Adora2b, Adrb1, Afg1l, Akap1, Akap6, Akirin1, Amfr, Amz1, Ankra2, Ap3s1, Arf3, Arhgdia,
Atoh8, Atpsckmt, Atxn7l3b, B3galt2, B3gnt2, B4galt3, Bbip1, Bcl11b, Bmp3, Bmp4, Bpifb3, Btla, C10ORF54, C10ORF90, C12ORF66, C12ORF71, C19ORF67, C5ORF52, Cacna1b, Cacnb1, Camk1, Cpb2, Cask, Casp3, Catsperb,
Cav2, Ccdc54, Ccdc80, Cckbr, Ccn2, Cd19, Cd4, Cdc34, Cdipt, Cenpt, Chmp1b, Chrm4, Coch, Col23a1, Col6a1, Cops8, Cpped1, Cpsf3, Cs, Csnk2a1, Cwh43, Cyld, Ahrr, Dab2ip, Dach1,
Ddost, Ddx19b, Dgkb, Disc1, Dkk2, Dnajc13, Dolpp1, Drd1, Drd2, Dus4l, Dusp3, Dut, Ebna1bp2, Egfl8, Egr4, Eipr1, Emid1, Epha7, Ercc4, Fam120c, Fam76a, Farp1, Fat1, Fbf1, Fbxo45,
Fcer2a, Fli1, Foxg1, Fsd2, Gal3st3, Galk2, Galnt14, Galnt2, Gas2l3, Gbp5, Gcnt2, Gimap8, Gipc1, Gmeb1, Gnal, Gnao1, Gnb4, Gng2, Gng7, Gpd2, Gpr155, Gpr6, Gpr83, Gpr88, Gprin3,
Hacd2, Hexb, Hmbs, Hmgcr, Hoxc11, Hs3st2, Hspa1l, Htr2a, Ift56, Igsf21, Insig2, Irx6, Islr2, Itga2b, Ivns1abp, Jdp2, Kazn, Elk3, Kcnk2, Kctd10, KIAA1462, Kremen1, Lag3, Lancl2, Leng9,
Lingo3, Lins1, Lmo7, Lpl, Lrfn2, Lrriq1, Lrrk2, Lsm14b, Luzp2, Lxn, Lypd6b, Man2b1, Mapk7, Melk, Hgf, MGC50722, Mindy4, Mmadhc, Mpdu1, Mrpl44, Mxd4, Nanos2, Necab2, Negr1, Nfya,
Ngef, Nmt2, Nr0b1, Ntm, Ntrk3, Nudt14, Ocrl, Opn1sw, Oprk1, P4ha1, Padi3, Pcif1, Pcsk5, Pde1a, Pde6d, Pde7b, Pdgfc, Pdlim1, Pdrg1, Penk, Phactr1, Pibf1, Pik3r5, Pkn1, Plk4,
Ccn3, Pnrc1, Pole2, Polr1d, Polr2k, Ppp1ca, Ppp1r15b, Ppp1r7, Ppp2r2a, Ppp6c, Prkci, Prpf39, Prss12, Ptgs1, Pth2r, Ptprg, Ptpru, Rab43, Rabif, Rai14, Rarb, Rasd2, Rasgrp2, Rbm19, Rbm6,
Rcan1, Rcvrn, Rgs20, Rgs9, Ric8b, Rnf138, Rnf151, Rnf167, Rom1, Rpl21, Rps6ka4, Rps6ka5, Rxrg, Samd4b, Samd7, Scn11a, Sdk1, Sdk2, Selplg, Sema4b, Serpina9, Sh3gl3, Shb, Siglecg, Slc17a4,
Slc22a1, SLC22A24, Slc25a14, Slc25a29, Slc30a4, Slc30a7, Slc37a2, Slc39a11, Slc68a1, Slc9a4, Smad4, Speg, Sptlc1, Add1, Srebf2, Ssbp3, St3gal1, Stk26, Strn, Sytl5, Tacr1, Taf1a, Tas2r131, Tctn3, Tfdp1,
Tfec, Thoc3, Thra, Tmem11, Tmem120b, Tmem247, Tmem40, Tomm70a, Tpd52, Trappc2l, Txndc15, Tyrobp, Ubxn6, Vamp2, Vopp1, Wnt11, Wrap53, Xkr7, Ypel2, Zbtb10, Zfp281, Zfp366, Zfp697, ZNF446, ZNF777,
Zswim6

Down-regulated or lower (300):
Acsm4 Adam30 Adcy7 Adcyap1 Adgrv1 Adipor2 Adpgk Agtrap Aif1 Akap12 Alpk3 Amigo2 Amy2b Ankrd55 Antkmt Anxa1 Anxa5 Apeh Arhgap12 Arhgef40 Atp13a4 Atp7b Auh Avp B3gat3
Bicc1 Btd C16ORF13 C16ORF52 C17ORF53 C1ql2 C20ORF196 C21ORF62 Caprin2 Carmil3 Cbln4 Ccdc82 Ccdc92 Ccne2 Cd83 Cd84 Cdh3 Cdk5 Cdr2l Cebpg Ces4a Chpt1 Chrm5 Chtf18 Cldn4
Clrn3 Cmklr2 Cmtm8 Col15a1 Col4a5 Coq7 Creb3l1 Crlf2 Crppa Cubn Cxcl5 Cysltr1 Dbx1 Ddx47 Dennd1b Dennd4b Depdc7 Dlk1 Dock7 Dydc2 Efemp2 Eif1b Ephb3 Fam170b Fam8a1
Fbxl13 Fchsd2 Fermt3 Fgf17 Fyttd1 G6pdx Galm Gcsh Gjb6 Glb1l3 Gli3 Glra1 Glrx5 Glud1 Gpc4 Grk4 Hapln2 Haus4 Hcrtr1 Hdc Hemgn Hhat Hjurp Hopx Hvcn1
Icmt Idh2 Il13ra1 Il17rc Iqcf5 Iqsec1 Itga2 Itga3 Itga8 Itih3 Jund Kat5 Kcng4 Kcnj16 Kcnj8 Kctd5 Kctd8 Klk6 Kndc1 Krt34 Krt81 Laptm4a Lcn9 Ldlr Lgals3bp
Lhx5 Lrig1 Lsamp Lsm5 Ltc4s Maged2 Map3k1 Mapk15 Marco Mavs Mc3r Mcm8 Met Mex3c Mgmt Mid1 Mier1 Mitd1 Mkrn2 Mmp15 Mogat1 Mrps11 Msto1 Mtss1 Muc6
Naga Naglu Ndor1 Ndufc1 Nfyc Nkain4 Nlrp12 Nol7 Notch2 Noxo1 Nrbp1 Nrg4 Ntn4 Oasl2 Odf4 Or1m1 Or4c3 Or51e1 Or51s1 Osbpl7 P2rx5 Pabpc5 Pals1 Pank2 Pappa2
Paqr6 Pard6g Parva Pcdhb2 Pcyt1a Pdgfd Pdik1l Pgghg Pgr Phf20 Phldb2 Pigg Pigt Plcd1 Plcxd2 Pld1 Pld5 Plekha8 Plekhg2 Plg Plin3 Pou2af3 Pou4f1 Prkra Prom2
Prpsap2 Prr5 Prr5l Prrx2 Prss58 Pstpip1 Ptger1 Ptger3 Ptprcap Pmp22 Qrsl1 Rab20 Rbm4b Rhoc Rassf4 Rnaseh1 Rubcnl Scn7a Sdsl Sema6a Serp1 Serpind1 Serpinf1 Sgcg Shh
Six6 Slc11a2 Slc13a3 Slc16a3 Slc1a7 Slc25a15 Slc29a4 Slc2a4 Slc38a1 Slc38a2 Slc39a14 Slc43a1 Slc4a2 Slc4a9 Smarcd2 Smoc1 Snx22 Sox13 Spag4 Sparc Spast Spr Srebf1 Stard9 Stat3
Steap2 Sytl3 Taf9b Tead1 Tespa1 Tex11 Thada Thsd4 Tie1 Tlr7 Tmco1 Tmem106c Tmem145 Tmem225 Tmem41a Tmprss11d Tnfsf13b Tom1l1 Tpcn2 Tpra1 Trim28 Trmu Tsc22d3 Tspan12 Tspan4
Tspan8 Ttc38 Ttc4 Tubb1 Txnip Upf2 Usp40 Vamp1 Vav1 Vwce Wdr31 Wnt2b Wnt6 Yars1 Zbtb49 Zcrb1 Zdhhc19 Zdhhc21 Zdhhc3 Zfp24 Zfp30 Zfp423 Zic5 ZNF559-ZNF177 ZNF627
